# GTF3A (general transcription factor IIIA)

Organism: Homo sapiens
Source: ChEA3 tissue library, colon
Content: genes co-expressed with the factor in samples of this tissue

Co-expressed genes (300):
CBX3, POLR1D, FBL, RPL23, RMI2, RPL27A, POLE3, PSMA7, TOMM34, EIF3H, RPL37, NAA10, EIF3M, CENPH, ANP32A, PPIA, CDC45, MZT1, NAA20, HMGB1, EXOSC8, RFXAP, CDK4, SNRPE, ENOPH1,
RAN, RPS5, PHF19, POP7, MRPL37, BTF3, SNRNP25, E2F1, ADISSP, SIGMAR1, PSMA1, TALDO1, RPS27A, TRMT112, DSCC1, NXT1, NAP1L4, KARS1, FEN1, EIF3J, MRPL17, PCNA, ASF1B, RCC1, IMP4,
PDCD5, FTSJ1, TRMT6, HOXC4, RPL18, PSMD13, PSMG1, NUDT5, NACA, MRTO4, TEX30, PRIM1, ITGB1BP1, RPS13, HMGN2, EBNA1BP2, RPL36A, CENPA, MYBL2, ENTR1, KNSTRN, SURF2, BANF1, EIF3B, MRM2,
NUDT1, RPS17, RPL24, SF3A3, RPP40, HAGHL, RPS11, CSE1L, MRPL28, TRIP13, ARMC6, THAP10, PDAP1, PSMA5, FDX2, MRGBP, SSB, SHMT2, PAIP1, RFC3, RDM1, DTYMK, NLE1, POLD1, ALKBH2,
SNRPB, SEPHS1, SLC25A22, CCNB2, SKA3, MRPL45, TKT, MRPS26, HPDL, PRMT1, HMBS, H2AZ1, SFTA2, RFC2, SNRPA1, SSBP1, MTA2, MRPL58, XRCC3, ZMYND19, APRT, PTGES3, TEDC2, PSMB3, UBE2M,
MND1, HOXC5, RAD54L, POLA2, GRWD1, PLAAT3, UPK3B, PA2G4, TIMCC, RSL24D1, LAGE3, SPOUT1, ZNHIT2, SYT8, IMPDH1, G6PD, EIF2S2, TACC3, WDR5, CCNB1, CLNS1A, SAC3D1, TOMM6, SNRPB2, DENR,
CCT4, LRRC61, TFDP1, CYRIB, PAFAH1B3, RPL35, PTPMT1, TREX2, SINHCAF, MCM6, UFSP1, EIF3F, TRMT10C, POLD2, ZNF581, CPNE1, SUV39H1, FANCI, UBA2, CKAP2, MRPL18, CACYBP, NOP2, SNRPA, HAX1,
WDR77, MCM2, RPS12, PAQR4, B3GALT6, MRPL20, UTP14A, RPA2, ATXN7L2, HAUS1, RELL2, PAICS, MRPL9, NME2, MRPS24, BTBD16, MCM7, RPS10, CCT6A, INTS13, MAGEF1, MAD2L1, CLMB, RPL27, LDHB,
PPIL1, EIF5A, PIGW, ZNF511, MRPS34, PARK7, CDK2, PPM1G, CDCA5, ZWILCH, ABCF2, FANCG, MRPS12, PSMC3, COPRS, SMIM45, PPP5C, EEF1E1P1, RPS25, MRPL3, PSMA2, TRAP1, SAPCD2, ATAD2, PSMB4,
SAMD10, RAD51AP1, CDK1, ZBED10P, PPP1R14B, RPS23, IRX2-DT, BMI1, PCID2, EEFSEC, EIF3E, EIF3I, AC004967.7, OIP5, ACTL6A, HMGB2, PDRG1, ZNF239, RPS7, FPGS, PFDN6, MRPS2, RUVBL1, RP11-895M11.2, VBP1,
JPT2, BBLN, NOP16, NSUN5, NME1, DUT, KAT2A, ABHD16B, TEAD4, NHP2, RRP9, YTHDF1, NUDC, CENPU, NUDT21, RP1-228P16.1, RPL11, GALNT14, PAGR1, NMRAL1, YDJC, CCT7, HNRNPL, NIFK, DDX28,
RPF2, CBFB, CENPQ, CHRAC1, RPL19, UBE2T, RPL29, TLCD1, DPP7, LSM5, MTHFS, S100A4, POLR3F, SRM, GRPEL1, FAU, DDX31, DNAJC9, ACD, C1orf53, EPHB6, MRPL51, RRP1, PSMB7, ATIC
